Organism: Homo sapiens
Source: HGNC gene groups

Members (1):
- XCR1

Gene group: X-C motif chemokine receptors (XCR)
References: PMID:21295066, PMID:24218476.
Identifier: HGNC group 1092
Parent terms: subgroup of Chemokine receptors
